Organism: Candida tropicalis MYA-3404
Source: Gene Ontology annotations
Aspect: biological process
Evidence codes: IEA electronic annotation

Genes annotated directly: acts upstream of or within, IEA (91):
CIC1 CTRG_00104 CTRG_00359 CTRG_00419 CTRG_00470 CTRG_00804 CTRG_00948 CTRG_01025 CTRG_01166 CTRG_01376 CTRG_01448 CTRG_01463 CTRG_01616 CTRG_01707 CTRG_01738 CTRG_02237 CTRG_02654 CTRG_02731 CTRG_02893 CTRG_03053 CTRG_03076 CTRG_03083 CTRG_03301 CTRG_04270 CTRG_04455
CTRG_04487 CTRG_04574 CTRG_04721 CTRG_04883 CTRG_05235 CTRG_05254 CTRG_05603 CTRG_06131 CTRG_06189 GAR1 GLN4 GUS1 IMG2 MRP17 MRP2 MRP20 MRP7 MRPL10 MRPL19 MRPL33 MRPL6 MRPL8 MRPS9 RPL10 RPL10A
RPL11 RPL12 RPL13 RPL15A RPL16A RPL17B RPL18 RPL19A RPL20B RPL21A RPL23A RPL27A RPL28 RPL29 RPL3 RPL38 RPL40B RPL4B RPL5 RPL9B RPS1 RPS12 RPS14B RPS15 RPS18
RPS20 RPS22A RPS23A RPS26A RPS27 RPS27A RPS3 RPS42 RPS5 RPS6A RPS7A RPS8A RSM22 SSB1 UBI3 YML6

Further genes annotated to more specific terms (64):
- ERF1
- VAS1 (valine--tRNA ligase)
- PRT1
- CTRG_00071 (uncharacterized protein)
- CTRG_04369 (elongation factor Tu, mitochondrial precursor)
- CTRG_06245
- CTRG_00324 (uncharacterized protein)
- CTRG_04758 (aspartate--tRNA ligase)
- CTRG_00789 (glutamate--tRNA ligase)
- MSM1 (methionine--tRNA ligase)
- CTRG_03582 (uncharacterized protein)
- MES1 (methionine--tRNA ligase)
- DED81 (asparagine--tRNA ligase)
- TIF5
- CTRG_04449 (arginyl-tRNA synthetase)
- TYS1 (tyrosine--tRNA ligase)
- CTRG_03581 (cysteine--tRNA ligase)
- NIP1
- FRS2 (phenylalanine--tRNA ligase subunit alpha)
- SUP35
- CTRG_00380 (tRNA 1-methyladenosine methyltransferase subunit)
- TIF11 (Tif11p)
- SUI3
- CTRG_06047 (uncharacterized protein)
- KRS1 (lysine--tRNA ligase)
- CTRG_02705 (elongation factor 1-gamma)
- CTRG_04532 (uncharacterized protein)
- IFM1
- NAM2 (leucine--tRNA ligase)
- CTRG_02971 (tyrosine--tRNA ligase)
- CTRG_04450 (arginyl-tRNA synthetase)
- CTRG_00760 (isoleucine--tRNA ligase)
- ILS1 (isoleucine--tRNA ligase)
- ALA1 (alanine--tRNA ligase)
- TUF1
- TEF1
- TEF2
- SUI1
- MSF1 (phenylalanine--tRNA ligase)
- FUN12
- ANB1
- DPS1-1 (aspartate--tRNA ligase)
- CEF3
- RPP2B (ribosomal protein P2)
- MSW1 (tryptophan--tRNA ligase)
- FRS1 (phenylalanine--tRNA ligase subunit beta)
- CDC60 (leucine--tRNA ligase)
- RPP1B (ribosomal protein P1 beta)
- GRS1 (glycine--tRNA ligase)
- WRS1 (tryptophan--tRNA ligase)
- SES1 (serine--tRNA ligase)
- PRS (putative proline--tRNA ligase)
- CTRG_05125 (asparagine--tRNA ligase)
- CTRG_04596 (uncharacterized protein)
- CTRG_01771 (uncharacterized protein)
- RPP1A (ribosomal protein P1)
- CTRG_03507 (putative alanine--tRNA ligase)
- MST1 (threonine--tRNA ligase)
- THS1 (threonine--tRNA ligase)
- MSK1 (lysine--tRNA ligase)
- CTRG_03001 (putative serine--tRNA ligase)
- RPP0 (60S ribosomal protein uL10)
- CTRG_04542 (uncharacterized protein)
- CTRG_05159 (proline--tRNA ligase)

GO term: translation
The cellular metabolic process in which a protein is formed, using the sequence of a mature mRNA or circRNA molecule to specify the sequence of amino acids in a polypeptide chain. Translation is mediated by the ribosome, and begins with the formation of a ternary complex between aminoacylated initiator methionine tRNA, GTP, and initiation factor 2, which subsequently associates with the small subunit of the ribosome and an mRNA or circRNA. Translation ends with the release of a polypeptide chain from the ribosome.
Identifier: GO:0006412
Synonyms: protein translation
Parent terms: is a macromolecule biosynthetic process; is a protein metabolic process; part of protein biosynthetic process
Child terms with annotated genes: translational initiation (12); translational elongation (13); translational termination (6); tRNA aminoacylation for protein translation (35)
